Organism: Homo sapiens
Source: miEAA, miRPathDB Reactome mature

microRNAs (13):
- hsa-miR-106a-5p
- hsa-miR-199a-5p
- hsa-miR-215-5p
- hsa-miR-302b-5p
- hsa-miR-302d-5p
- hsa-miR-3134
- hsa-miR-3152-3p
- hsa-miR-3171
- hsa-miR-379-3p
- hsa-miR-411-3p
- hsa-miR-5003-5p
- hsa-miR-675-5p
- hsa-miR-888-3p

microRNA set: Inhibition of replication initiation of damaged DNA by RB1/E2F1
